Organism: Mus musculus
Source: Rat Genome Database disease ontology annotations
Evidence codes: IDA direct assay; IEP expression pattern; IMP mutant phenotype; ISO sequence orthology

Genes annotated directly (23):
- Agtr1a (angiotensin II receptor, type 1a): IMP PMID:11877468
- Aldh1a2 (aldehyde dehydrogenase family 1, subfamily A2): IMP PMID:26315408
- Cs (citrate synthase): ISO PMID:571116
- Csf2 (colony stimulating factor 2 (granulocyte-macrophage)): IEP PMID:16648859
- Csf3 (colony stimulating factor 3 (granulocyte)): treatment, ISO PMID:16224058; ISO PMID:23294128
- Dll4 (delta like canonical Notch ligand 4): ameliorates, IMP PMID:22252294; ISO PMID:35301145 | exacerbates, IMP PMID:20508179
- Epo (erythropoietin): treatment, ISO PMID:23294128
- Etv2 (ets variant 2): ameliorates, IDA PMID:32075417; ISO PMID:28424975; ISO PMID:28466428 | exacerbates, IMP PMID:26586661; IMP PMID:28424975
- Fgfr1 (fibroblast growth factor receptor 1): treatment, ISO PMID:25388665
- Grk2 (G protein-coupled receptor kinase 2): treatment, ISO PMID:26604244
- Hgf (hepatocyte growth factor): treatment, ISO PMID:15238569
- Hif1a (hypoxia inducible factor 1, alpha subunit): ISO PMID:17522350
- Hmox1 (heme oxygenase 1): ISO PMID:12593860
- Itgam (integrin alpha M): ISO PMID:20816321
- Itgav (integrin alpha V): IEP PMID:15750161
- Mir126a (microRNA 126a): ameliorates, IDA PMID:29242072; IMP PMID:35151721
- Mir210 (microRNA 210): severity, IMP PMID:31878120
- Nos3 (nitric oxide synthase 3, endothelial cell): ISO PMID:12171788 | treatment, ISO PMID:19080171; ISO PMID:28979692
- Pecam1 (platelet/endothelial cell adhesion molecule 1): IDA PMID:21940947; IDA PMID:22369073
- Ppbp (pro-platelet basic protein): ISO PMID:30638058
- Ptgis (prostaglandin I2 (prostacyclin) synthase): treatment, ISO PMID:12586736; ISO PMID:14568901; ISO PMID:19344900
- Ptpn1 (protein tyrosine phosphatase, non-receptor type 1): IEP PMID:18451337
- Vegfa (vascular endothelial growth factor A): treatment, ISO PMID:23562340

Disease: limb ischemia
An ischemia that is characterized by low blood supply to tissues in the limb due to interruption in the arterial blood supply.
Identifier: DOID:0050852
Parent terms: is a ischemia
